Disease: Esophageal dysplasia
Species: Homo sapiens
Database: DisGeNET, all sources
UMLS: C0586354
Class: Disease or Syndrome

Score below 0.1, mostly text-mined (13):
TP53, ADH1B, CDX2, EPHX1, IL1B, KCNH2, MPO, MTHFR, SLC10A2, VDR, CXCR4, SLC30A7, MIR224
